Disease: Noonan syndrome 6
Species: Danio rerio
Database: Alliance of Genome Resources disease annotations
Description: A Noonan syndrome that has material basis in heterozygous mutation in the NRAS gene on chromosome 1p13.
Identifier: DOID:0060584
Synonyms: NS6
Parent terms: is a autosomal dominant disease; is a Noonan syndrome
Evidence codes: IEA electronic annotation

Associated genes (1):
- nras (NRAS proto-oncogene, GTPase): implicated via orthology, IEA based on NRAS (Hsa)
